# DEL

Organism: Homo sapiens
Source: Harmonizome dataset CCLE Cell Line Gene CNV Profiles
Set type: cell line
Association: gene-cell line associations by copy number variation of gene across cell lines
Measurement: copy number variation by microarray

High copy number (778):
FAM47C, TAOK3, GREM2, LANCL3, PRRG1, RPS7P5, MAP3K21, MIR548F5, ZBTB18, ADSS2, DESI2, MIR3123, FH, OR2L1P, OR2L5, OR2AK2, SERTAD4-AS1, SERTAD4, SYT14, RD3, LINC00467, TRAF5, NEK2, SLC30A1, RCOR3,
LPGAT1, KCNH1, INTS7, OR2L3, OR2L2, OR2T4, MIR4742, OR2M1P, CNIH3, OR14C36, OR2M7, OR2T33, OR2T12, OR2M4, OR2M3, OR2M2, OR2M5, MAP1LC3C, MIR1537, LBR, ERO1B, GPR137B, NID1, LGALS8-AS1, GNG4,
SPMIP3, ZP4, LOC100130331, CHRM3, MIR4427, KCNK1, OR2T5, MAP10, NTPCR, SIPA1L2, DISC2, PGBD5, EXOC8, SPRTN, EGLN1, LINC01139, MIR664A, SNORA36B, IARS2, MIR215, MIR194-1, OR2T6, AURKAP1, RAB3GAP2, BPNT1,
SLC30A10, EPRS1, RNU5F-1, TAF5L, ABCB10, URB2, LYST, EXO1, CHML, OPN3, ZNF669, LINC02897, H3-3A, SDE2, LEFTY2, ACBD3, ZNF670, MIXL1, LINC01347, STUM, PARP1, SRP9, TMEM63A, VN1R5, ZNF496,
PYCR2, LEFTY1, FBXO28, GCSAML-AS1, OR2C3, OR2W5, WDR26, CNIH4, MIR320B2, TP53BP2, NLRP3, OR2G3, OR2B11, MIR3916, OR2G2, GCSAML, LOC339529, DEGS1, NVL, OR13G1, OR14A16, OR11L1, OR2W3, OR1C1, TRIM58,
OR6F1, DRC8, ARV1, MIR1182, FAM89A, TTC13, FSAF1, LOC149373, GNPAT, CAPN9, AGT, BATF3, NENF, SNORA16B, PACC1, RPS6KC1, GARIN4, NSL1, TATDN3, COG2, FLVCR1-DT, FLVCR1, PROX1, LINC00538, VASH2,
ANGEL2, SMYD2, ATF3, MIR3122, DTL, CCDC185, TLR5, SUSD4, OR2G6, GPATCH2, B3GALNT2, TBCE, GGPS1, HEATR1, HLX, OR2L8, LINC02817, OR2T8, MTARC1, LYPLAL1, TGFB2-AS1, LYPLAL1-AS1, TGFB2, CAPN8, ACTN2,
RRP15, SLC35F3, RNF187, ACTA1, NUP133, SPHAR, RAB4A, MIR4666A, H2BC26, H2AC25, LOC100130093, JMJD4, ZNF847P, SNAP47, MIR5008, WNT9A, GJC2, IBA57, GUK1, PRSS38, ZNF678, WNT3A, MIR3620, ARF1, MRPL55,
C1orf35, TSNAX, SNRPD2P2, OR2T1, KCTD3, C1orf115, MARK1, PLD5, HNRNPU, COX20, MTARC2, WDR64, KMO, OR2T3, G0S2, HSD11B1, UTP25, MIR4260, CENPF, LIN9, PSEN2, LINC01341, ZNF124, CATSPERE, COQ8A,
MIR4753, CDC42BPA, TRIM67, C1orf198, PPP2R5A, HHAT, OR2T27, MIR4671, LINC00210, KIF26B, DISP1, ITPKB, GALNT2, HHIPL2, TAF1A, DUSP10, EDARADD, LGALS8, MTR, OR14I1, ZNF695, AIDA, FAM177B, MIA3, BROX,
ZNF670-ZNF695, CAPN2, CR2, DUSP5P1, TRIM17, H3-4, RHOU, TRIM11, LINC00582, PCNX2, SCCPDH, CAMK1G, LAMB3, OR2L13, CCSAP, PTPN14, LOC255654, MIR4677, TRAF3IP3, C1orf74, IRF6, PLXNA2, CR1, CR1L, AHCTF1,
ARID4B, COA6, TFB2M, TARBP1, LINC01354, ENAH, RPS10P7, SPATA45, DYRK3, CD55, IL24, MAPKAPK2, IL10, IL20, IL19, RASSF5, CNST, DNAH14, RGS7, CD34, LOC148696, MIR29B2, MIR29C, CD46, ZNF692,
ZNF672, MIR3124, PGBD2, SH3BP5L, SDCCAG8, MIR1231, MIR5191, YOD1, PFKFB2, C4BPA, C4BPB, FCAMR, FCMR, PIGR, C1orf116, CSRP1, NAV1, MIR205HG, MIR205, USH2A, LYPD8, SLC60A1, LEMD1-AS1, MIR135B, CDK18,
LOC284578, LEMD1, LINC01132, IRF2BP2, LINC00184, PHLDA3, TNNT2, LAD1, TNNI1, CENPK, EIF2D, PPWD1, AKT3, RGS7BP, SRGAP2, GPR37L1, TIMM17A, LMOD1, ELF3, SHISA4, IPO9, UBE2T, SLC45A3, LOC284581, SLC26A9,
PM20D1, RAB29, SLC41A1, ELK4, NUCKS1, IKBKE, OBSCN, IGFN1, TMEM9, AVPR1B, RUMY1, SREK1, RNF180, OR2T2, KGD4, CYB5R1, KDM5B, PCAT6, ADIPOR1, ADORA1, MYOG, PPFIA4, ARL8A, PTPN7, SREK1IP1,
KLHDC8A, BTG2, BTG2-DT, CHI3L1, CHIT1, PTPRVP, RNPEP, LRRN2, CTSE, TMEM183A, KCNK2, TRAPPC13, TRIM23, NUAK2, CACNA1S, ASCL5, HTR1A, LOC100303749, PKP1, SHISAL2B, ZBED6, FMOD, OPTC, PRELP, LAX1,
SNORA77, LINC00260, ATP2B4, PIK3R1, KIF21B, SLC30A5, CENPH, CCNB1, RABIF, MGAT4EP, LOC148709, PPP1R12B, SOX13, REN, ETNK2, LINC00628, TMEM81, CNTN2, NFASC, KISS1, GOLT1A, CCDC125, TAF9, RAD17, DSTYK,
RBBP5, SGTB, ESRRG, TMCC2, ZC3H11A, SNRPE, DIMT1, LRRC70, MDM4, PIK3C2B, PPP1R15B, LINC00303, CWC27, INAVA, GPR25, CAMSAP2, CDK7, KLHL12, ADAMTS6, LGR6, CD180, NLN, KIF2A, IPO11, ERBIN,
MYBPH, MARVELD2, RHEX, EPHX1, SPATA17, SMIM15, SMYD3, ERCC8, TENT2, RAB3C, CMYA5, CRHBP, ZBED3, AGGF1, SNORA47, ENC1, ZNF366, BDP1, RBM34, LINC03122, PART1, JMY, HOMER1, MTX3, THBS4,
NCRUPAR, S100Z, F2R, OTP, F2RL2, TBCA, SCAMP1, LHFPL2, MIR4803, ZBED3-AS1, MAP1B, PTCD2, MRPS27, MIR4804, TNPO1, PLEKHA6, BTF3, FOXD1, GFM2, NSA2, PMCHL2, MCCC2, ARRDC3, ARRDC3-AS1, SLF1,
POLR3G, MBLAC2, LYSMD3, ELOVL7, ACOT12, OR2T35, WDR41, PDE8B, SERINC5, ZCCHC9, F2RL1, FAM151B, ANKRD34B, ZFYVE16, LOC644936, CRSP8P, TMEM171, MIR5003, BHMT, BHMT2, POLK, POC5, UTP15, ANKRA2, ZSWIM6,
GCNT4, FAM169A, TMEM174, MIR3660, FAM81B, POU5F2, GPR150, RFESD, CETN3, MIR9-2, MIR4280, CCNH, RASA1, TMEM161B-DT, DEPDC1B, TMEM161B, MIR2277, NR2F1, RASGRF2, NR2F1-AS1, DHFR, MTRNR2L2, AP3B1, SNORD138, COX7C,
DMGDH, LINC01554, GLRX, RHOBTB3, SPATA9, ARSB, CARTPT, ERAP2, CAST, ERAP1, ARSK, NDUFAF2, MIR9-2HG, TSSK1B, RIOK2, ELL2, LIX1, YTHDC2, MSH3, ARHGEF28, SCARNA18, MIR3977, TMEM167A, XRCC4, ANKRD31,
LNPEP, FCHO2, PCSK1, SKIC3, C5orf24, CAMLG, DDX46, TSLP, MEF2C, CATSPER3, TXNDC15, MIR4461, PCBD2, MIR583, KIAA0825, PITX1, RPS23, NBPF22P, SMAD5-AS1, LOC340074, IL9, SLC25A48, HAPLN1, RGMB-AS1, VCAN,
MACROH2A1, SPZ1, ACSL6, EPB41L4A-AS2, IL3, CSF2, SEC24A, P4HA2, KCNN2, REEP5, STARD4, HEXB, MIR1289-2, TMED7, TICAM2, TMED7-TICAM2, FEM1C, MAST4, LINC01023, FSTL4, SSBP2, SRP19, FER, SLC25A46, MCTP1,
HMGCR, MINAR2, LOC389332, CKMT2-AS1, CKMT2, NEUROG1, CXCL14, VTRNA2-1, MIR3936HG, TGFBI, RGMB, MIR3936, LINC02900, NREP-AS1, ATP6AP1L, PDLIM4, SLC22A4, EPB41L4A-AS1, SNORA13, HSD17B4, FNIP1, DCANP1, TIFAB, RAPGEF6, LOC100289230,
CHD1, ADGRV1, HSPA4, FAM174A, UBE2B, CDKL3, MIR3661, ADAMTS19, LECT2, DCP2, CCDC112, PGGT1B, MIR4633, DTWD2, MIR4460, ISOC1, IL4, CCNI2, IL13, SEPTIN8, KIF3A, SKP1, VDAC1, C5orf15, TMEM232,
PPP2CA, SMAD5, SLC22A5, IL5, FAM170A, LOC401134, STARD4-AS1, MAN2A1, LOC100289673, NREP, ST8SIA4, EPB41L4A, LYRM7, HINT1, CDC42SE2, AFF4, UQCRQ, SOWAHA, GDF9, LEAP2, SHROOM1, ZCCHC10, PJA2, TNFAIP8, DISC1,
SEMA6A, FBXL21P, HCG4B, EDIL3, IQGAP2, APC, LOC100133050, CERT1, SLC27A6, TRPC7, RAD50, TCF7, JADE2, IRF1, CARINH, CHSY3, CAMK4, MIR874, ARB2A, WDR36, SNCAIP-AS3, SPOCK1, XTBD1, ARL14EPL, ATG12,
CDO1, PRRC1, SNORA14B, PRR16, TSNAX-DISC1, DMXL1, SLCO4C1, SLCO6A1, CTXN3, PHAX, FTMT, SPMIP10, MIER3, FBXL17, SETD9, SAR1B, SRFBP1, LOC100505841, ZNF474, MYOT, NPY6RP, HNRNPA0, PPIC, PRDM6, KLHL3,
SNX24, SNCAIP, GIN1, PPIP5K2, LOC100272216, LVRN, TOMM20, LINC00992, LMNB1, DDX4, C5orf63, MARCHF3, MEGF10, WNT8A, GFRA3, FAM53C, FAM13B, CDC25C, PKD2L2, NUDT12, GRAMD2B, LOX, ALDH7A1, REEP2, SNX2,
CEP120, PAM, RYR2

Low copy number (149):
SUDS3 PRDM1 SLC16A10 MRGPRX1 LOC285626 NDRG1 LYNX1 LY6D PPP4R2 CCN4 LINC01192 DNLZ CARD9 EPHB1 SNAPC4 GPSM1 DKFZP434A062 FAM27E5 KRT17P5 ARHGAP22 QSOX2 OR4F4 SCARA5 COL4A1 HDDC3
MAN2A2 FES FURIN PRC1-AS1 PRC1 GALNTL6 UNC45A RCCD1 CLTC PTRH2 BLM SV2B TM2D3 ASB9P1 C15orf32 TARS3 LOC100507217 LINS1 ALDH1A3 ASB7 FAM174B ST8SIA2 VPS33B OR4F15 OR4F6
MIR3175 LOC100507472 LINC00930 TP53 CHD2 PWRN2 LOC644669 OR4F13P SPATA41 SELENOS SNRPA1 TTC23 RGMA CERS3 SNRPD1 DNM1P46 LYSMD4 LINC00924 LRRC28 ESCO1 MEF2A MIR320C1 MIR133A1 MIR1-2 LETR1
CHSY1 MIB1 SYNM NR2F2 MIR1469 ABHD3 ADAMTSL3 PGPEP1L MIR4714 GREB1L ACSBG2 ARRDC4 NDUFA11 PSPN CLPP ALKBH7 NRTN PRR22 CATSPERD MICOS13 HSD11B1L RPL36 LONP1 VMAC CAPS
LRRK1 VMP1 FAM169BP ZNRF4 SPATA8 ACER1 MIR4747 MLLT1 GTF2F1 KHSRP MIR3940 DUS3L SAFB2 LOC100128568 RANBP3 UHRF1 TUBB4A DENND1C CRB3 PLIN3 TICAM1 SLC25A23 SLC25A41 RFX2 TINCR
PTPRS FSD1 SHD TMIGD2 MPND STAP2 LRG1 PLIN4 SEMA6B TNFSF9 MCTP2 MIR7-3HG MIR7-3 ARRDC5 ROCK1 FUT6 DPP9 DPP9-AS1 GATA6 TIPE1 MYDGF EBI3 SH3GL1 MIR4746
